Leng8
Mus musculus, miEAA, miRTarBase mature

microRNAs (2):
- mmu-miR-26a-5p
- mmu-miR-7b-5p
